Brachial Amyotrophic Diplegia
Homo sapiens, Harmonizome dataset DisGeNET Gene-Disease Associations

Link: https://www.disgenet.org/browser/0/1/0/C4522181
Set type: disease
Association: gene-disease associations curated from genetic association studies
Measurement: genetic association by data aggregation from genome-wide association and other genetic association studies

Genes (27):
- NGF (nerve growth factor)
- FGF19 (fibroblast growth factor 19)
- UTS2 (urotensin 2)
- BDNF (brain derived neurotrophic factor)
- XPR1 (xenotropic and polytropic retrovirus receptor 1)
- GCG (glucagon)
- BRAF (B-Raf proto-oncogene, serine/threonine kinase)
- HRAS (HRas proto-oncogene, GTPase)
- CS (citrate synthase)
- AKT1 (AKT serine/threonine kinase 1)
- PIK3CB (phosphatidylinositol-4,5-bisphosphate 3-kinase catalytic subunit beta)
- PIK3CA (phosphatidylinositol-4,5-bisphosphate 3-kinase catalytic subunit alpha)
- PIK3CG (phosphatidylinositol-4,5-bisphosphate 3-kinase catalytic subunit gamma)
- STK33 (serine/threonine kinase 33)
- MAPK1 (mitogen-activated protein kinase 1)
- MAPK3 (mitogen-activated protein kinase 3)
- RASSF7 (Ras association domain family member 7)
- RPS6 (ribosomal protein S6)
- EPHB2 (EPH receptor B2)
- RPS6KB1 (ribosomal protein S6 kinase B1)
- MRPL58 (mitochondrial ribosomal protein L58)
- AQP3 (aquaporin 3 (Gill blood group))
- NRAS (NRAS proto-oncogene, GTPase)
- BAD (BCL2 associated agonist of cell death)
- NLRP3 (NLR family pyrin domain containing 3)
- GAPDH (glyceraldehyde-3-phosphate dehydrogenase)
- PIK3CD (phosphatidylinositol-4,5-bisphosphate 3-kinase catalytic subunit delta)
